establishment or maintenance of actin cytoskeleton polarity (GO:0030950)
Homo sapiens, miEAA, GO Annotations indirect mature

microRNAs (50):
- hsa-miR-5587-3p
- hsa-miR-574-5p
- hsa-miR-320a-3p
- hsa-miR-6880-5p
- hsa-miR-4722-5p
- hsa-miR-650
- hsa-miR-504-5p
- hsa-miR-93-5p
- hsa-miR-6867-5p
- hsa-miR-6808-5p
- hsa-miR-4330
- hsa-miR-198
- hsa-miR-5193
- hsa-miR-296-3p
- hsa-miR-3611
- hsa-miR-20a-5p
- hsa-miR-20b-5p
- hsa-miR-548aa
- hsa-miR-4707-5p
- hsa-miR-26b-5p
- hsa-miR-4443
- hsa-miR-6501-3p
- hsa-miR-6818-5p
- hsa-miR-940
- hsa-miR-106b-5p
- hsa-miR-6786-3p
- hsa-miR-2113
- hsa-miR-181b-5p
- hsa-miR-4768-3p
- hsa-miR-4670-3p
- hsa-miR-92a-3p
- hsa-miR-210-3p
- hsa-miR-7847-3p
- hsa-miR-548t-3p
- hsa-miR-5091
- hsa-miR-5196-3p
- hsa-miR-6768-3p
- hsa-miR-519d-3p
- hsa-miR-147a
- hsa-miR-6763-3p
- hsa-miR-6774-3p
- hsa-miR-1827
- hsa-miR-5010-3p
- hsa-miR-4524a-3p
- hsa-miR-6749-3p
- hsa-miR-548ap-3p
- hsa-miR-3612
- hsa-miR-660-3p
- hsa-miR-6893-5p
- hsa-miR-17-5p
